nuclear type mitochondrial complex I deficiency 12
Danio rerio, Alliance of Genome Resources disease annotations

A nuclear type mitochondrial complex I deficiency that has material basis in hemizygous mutation in the NDUFA1 gene on chromosome Xq24.

Identifier: DOID:0112099
Synonyms: MC1DN12
Parent terms: is a X-linked recessive disease; is a nuclear type mitochondrial complex I deficiency
Evidence codes: IEA electronic annotation

Associated genes (1):
- ndufa1 (NADH:ubiquinone oxidoreductase subunit A1): implicated via orthology, IEA based on NDUFA1 (Hsa)
